centronuclear myopathy X-linked
Rattus norvegicus, Alliance of Genome Resources disease annotations

A centronuclear myopathy that has material basis in X-linked inheritance of mutations in MTM1 on Xq28.

Identifier: DOID:0111225
Synonyms: CNMX; MTMX; XLCNM; X-linked myotubular myopathies; X-linked myotubular myopathy; XLMTM
Parent terms: is a centronuclear myopathy; is a congenital structural myopathy
Evidence codes: IEA electronic annotation

Associated genes (8):
- Mtmr7 (myotubularin related protein 7): implicated via orthology, IEA based on YMR1 (Sce)
- Mtm1 (myotubularin 1): implicated via orthology, IEA based on MTM1 (Hsa), YMR1 (Sce), mtm (Dme), mtm1 (Dre)
- Mtmr3 (myotubularin related protein 3): implicated via orthology, IEA based on YMR1 (Sce)
- Mtmr6 (myotubularin related protein 6): implicated via orthology, IEA based on YMR1 (Sce)
- Mtmr2 (myotubularin related protein 2): implicated via orthology, IEA based on YMR1 (Sce), mtm (Dme)
- Mtmr9 (myotubularin related protein 9): implicated via orthology, IEA based on YMR1 (Sce)
- Mtmr4 (myotubularin related protein 4): implicated via orthology, IEA based on YMR1 (Sce)
- Mtmr1 (myotubularin related protein 1): implicated via orthology, IEA based on YMR1 (Sce), mtm (Dme)
